# Alcoholic liver damage

Organism: Homo sapiens
Source: DisGeNET, all sources
Class: Disease or Syndrome

Score below 0.1, mostly text-mined (6):
APRT, CD14, CYP2E1, GPT, HMOX1, MFAP1

UMLS: C1442981
